PF-06263276
Homo sapiens, Probes & Drugs

Targets (4):
- JAK1 (Janus kinase 1): inhibitor; biochemical pActivity 8.66
- JAK2 (Janus kinase 2): inhibitor; biochemical pActivity 7.64
- JAK3 (Janus kinase 3): inhibitor; biochemical pActivity 7.22
- TYK2 (tyrosine kinase 2): inhibitor; biochemical pActivity 7.53
